Organism: Caenorhabditis elegans
Source: Gene Ontology annotations
Aspect: molecular function
Evidence codes: IBA biological aspect of ancestor; IEA electronic annotation; ISS sequence or structural similarity

Genes annotated directly (2):
- pfk-1.2: enables, IEA; ISS; IBA
- pfk-1.1: enables, IEA; IBA

GO term: 6-phosphofructokinase activity
Catalysis of the reaction: ATP + D-fructose-6-phosphate = ADP + D-fructose 1,6-bisphosphate.
Identifier: GO:0003872
Synonyms: 6-phosphofructokinase reduction
Parent terms: is a phosphofructokinase activity
